GO term: negative regulation of neuroblast proliferation
Species: Drosophila melanogaster
Database: Gene Ontology annotations
Description: Any process that stops, prevents, or reduces the frequency, rate or extent of the proliferation of neuroblasts.
Identifier: GO:0007406
Synonyms: down regulation of neuroblast proliferation; down-regulation of neuroblast proliferation; downregulation of neuroblast proliferation; suppression of neuroblast proliferation
Parent terms: is a negative regulation of neurogenesis; is a regulation of neuroblast proliferation; is a negative regulation of neural precursor cell proliferation
Regulates: negatively regulates neuroblast proliferation
Aspect: biological process
Evidence codes: IDA direct assay; IGI genetic interaction; IMP mutant phenotype

Genes annotated directly (21):
- pros (prospero): involved in, IMP PMID:16564014; IGI with mir-279 PMID:22049409
- ana (anachronism): involved in, IMP PMID:22378639
- mts (microtubule star): involved in, IMP PMID:19502489
- tws (twins): involved in, IMP PMID:19374896
- Bap60 (Brahma associated protein 60kD): involved in, IMP PMID:24618901
- sd (scalloped): involved in, IDA PMID:29080790
- mir-279 (mir-279 stem loop): involved in, IMP PMID:22049409
- hpo (hippo): involved in, IMP PMID:26996505; IMP PMID:31167138
- Ctr9 (Ctr9): involved in, IMP PMID:27520958
- osa (osa): involved in, IGI with numb PMID:24550111; IGI with brat PMID:24550111
- HDAC3 (Histone deacetylase 3): involved in, IGI with brm PMID:24618901; IGI with erm PMID:24618901
- erm (earmuff): involved in, IGI with brat PMID:24550111; IMP PMID:24550111; IGI with brm PMID:24618901; IGI with Snr1 PMID:24618901; 1 more
- brm (brahma): involved in, IGI with numb PMID:24550111; IGI with brat PMID:24550111; IGI with UniProtKB:Q9VNC2 PMID:24618901; IGI with erm PMID:24618901; 1 more
- brat (brain tumor): involved in, IMP PMID:16564014; IGI with erm PMID:24550111; IMP PMID:24550111
- mor (moira): involved in, IGI with numb PMID:24550111; IGI with brat PMID:24550111
- MAGE (MAGE): involved in, IMP PMID:18479827
- wts (warts): involved in, IMP PMID:26996505; IMP PMID:31167138
- l(2)gl (lethal (2) giant larvae): involved in, IMP PMID:16564014
- numb (numb): involved in, IMP PMID:24550111
- polo (polo): involved in, IMP PMID:17805297
- Snr1 (Snf5-related 1): involved in, IGI with erm PMID:24618901; IMP PMID:24618901
